Relations of Homo sapiens APH1A in curated interaction databases, through Pathway Commons

APH1A interacts with ACTR3 (IntAct) [PMID 32814053]; ADAM10 (IntAct) [PMID 30538620]; ANKRD46 (IntAct/BioGRID) [PMID 32296183]; APBB1 (HPRD) [PMID 14572442]; APOD (IntAct/BioGRID) [PMID 32296183]; APP (IntAct) [PMID 32814053]; ASGR1 (IntAct/BioGRID) [PMID 32296183]; ATF4 (IntAct/BioGRID) [PMID 21988832]; BACE1 (IntAct) [PMID 30538620]; BHLHE40 (BioGRID) [PMID 21988832]; CREB3 (IntAct/BioGRID) [PMID 21516116]; CYTH1 (IntAct) [PMID 32814053]; DRD2 (IntAct/BioGRID) [PMID 28298427]; ELAVL1 (BioGRID) [PMID 19322201]; ERLIN2 (BioGRID) [PMID 22771797]; FAM241A (BioGRID) [PMID 35271311]; FIS1 (IntAct/BioGRID) [PMID 32296183]; FXYD6 (IntAct/BioGRID) [PMID 32296183]; FYN (IntAct) [PMID 32814053]; GLP1R (BioGRID) [PMID 23864651]; GPATCH8 (BioGRID) [PMID 21988832]; GPR35 (IntAct/BioGRID) [PMID 28298427]; HES1 (BioGRID) [PMID 21988832]; HIVEP1 (BioGRID) [PMID 21988832]; HNF4A (BIND) [PMID 14988562].
APH1A interacts with HNRNPH1 (BioGRID) [PMID 26760575]; IGFBP5 (IntAct/BioGRID) [PMID 32296183]; KLF11 (BioGRID) [PMID 21988832]; LAT (IntAct/BioGRID) [PMID 32296183]; LMBR1L (BioGRID) [PMID 31073040]; MFSD6 (IntAct/BioGRID) [PMID 32296183]; MOV10 (BioGRID) [PMID 22658674]; MPP1 (IntAct/BioGRID) [PMID 32296183]; MRAP2 (IntAct/BioGRID) [PMID 32296183]; NCSTN (IntAct/DIP/BioGRID/HPRD) [PMID 12297508, 12471034, 12857757, 14572442, 15257293, 15474363 and 6 more]; NXF1 (BioGRID) [PMID 22658674]; PSEN1 (BIND/IntAct/DIP/BioGRID/HPRD) [PMID 12297508, 12471034, 14572442, 15474363, 17911105, 18667537 and 3 more]; PSEN2 (BioGRID/HPRD) [PMID 12297508, 12471034, 15474363]; PSENEN (BIND/IntAct/DIP/BioGRID/HPRD) [PMID 12740439, 14572442, 15322109, 15474363, 17911105, 18667537 and 4 more]; RBFOX2 (BioGRID) [PMID 21988832]; RIGI (BioGRID) [PMID 32513696]; SCAND1 (IntAct/BioGRID) [PMID 32296183]; SERP1 (IntAct/BioGRID) [PMID 32296183]; SLC38A7 (IntAct/BioGRID) [PMID 32296183]; SLC39A4 (BioGRID) [PMID 33961781]; SLC39A9 (IntAct/BioGRID) [PMID 32296183]; SMAGP (IntAct/BioGRID) [PMID 32296183]; SNX19 (BioGRID) [PMID 33961781]; SNX25 (BioGRID) [PMID 33961781]; THPO (BioGRID) [PMID 21988832].
APH1A interacts with TLE1 (BioGRID) [PMID 21988832]; TMED10 (HPRD) [PMID 16641999]; TMEM140 (IntAct/BioGRID) [PMID 32296183]; TMEM218 (IntAct/BioGRID) [PMID 32296183]; TRARG1 (BioGRID) [PMID 32296183].
APH1A is in a complex with BSG (CORUM) [PMID 15890777]; DLL1 (CORUM) [PMID 12794186]; NCSTN (IntAct/CORUM) [PMID 10206645, 12297508, 12740439, 12794186, 14681455, 15274632 and 5 more]; PSEN1 (CORUM) [PMID 12297508, 12740439, 12794186, 15274632, 15286082, 15890777 and 2 more]; PSEN2 (CORUM) [PMID 12297508, 15286082]; PSENEN (IntAct/CORUM) [PMID 10206645, 12740439, 12794186, 14681455, 15274632, 15286082 and 4 more]; TMED10 (CORUM) [PMID 16641999].